Chemical carcinogenesis - receptor activation (part 1 of 2)
Homo sapiens, miEAA, KEGG mature

microRNAs (1867):
hsa-let-7a-2-3p, hsa-let-7a-3p, hsa-let-7a-5p, hsa-let-7b-3p, hsa-let-7b-5p, hsa-let-7c-3p, hsa-let-7c-5p, hsa-let-7d-5p, hsa-let-7e-5p, hsa-let-7f-1-3p, hsa-let-7f-2-3p, hsa-let-7f-5p, hsa-let-7g-3p, hsa-let-7g-5p, hsa-let-7i-5p, hsa-miR-1-3p, hsa-miR-1-5p, hsa-miR-100-5p, hsa-miR-101-3p, hsa-miR-101-5p, hsa-miR-103a-2-5p, hsa-miR-103a-3p, hsa-miR-105-5p, hsa-miR-106a-3p, hsa-miR-106a-5p,
hsa-miR-106b-3p, hsa-miR-106b-5p, hsa-miR-107, hsa-miR-10a-5p, hsa-miR-10b-3p, hsa-miR-10b-5p, hsa-miR-1178-3p, hsa-miR-1178-5p, hsa-miR-1179, hsa-miR-1180-5p, hsa-miR-1181, hsa-miR-1182, hsa-miR-1183, hsa-miR-1184, hsa-miR-1185-1-3p, hsa-miR-1185-2-3p, hsa-miR-1193, hsa-miR-1197, hsa-miR-1199-3p, hsa-miR-1199-5p, hsa-miR-1200, hsa-miR-1202, hsa-miR-1203, hsa-miR-1205, hsa-miR-1206,
hsa-miR-1207-3p, hsa-miR-122-5p, hsa-miR-1224-3p, hsa-miR-1224-5p, hsa-miR-1225-3p, hsa-miR-1226-3p, hsa-miR-1226-5p, hsa-miR-1227-3p, hsa-miR-1229-3p, hsa-miR-122b-3p, hsa-miR-1231, hsa-miR-1233-3p, hsa-miR-1233-5p, hsa-miR-1234-3p, hsa-miR-1236-3p, hsa-miR-1237-3p, hsa-miR-1237-5p, hsa-miR-1238-5p, hsa-miR-124-3p, hsa-miR-124-5p, hsa-miR-1243, hsa-miR-1244, hsa-miR-1245a, hsa-miR-1245b-5p, hsa-miR-1246,
hsa-miR-1247-3p, hsa-miR-1247-5p, hsa-miR-1248, hsa-miR-1249-5p, hsa-miR-1250-3p, hsa-miR-1252-3p, hsa-miR-1253, hsa-miR-1255a, hsa-miR-1255b-5p, hsa-miR-1257, hsa-miR-1258, hsa-miR-125a-3p, hsa-miR-125a-5p, hsa-miR-125b-5p, hsa-miR-126-3p, hsa-miR-126-5p, hsa-miR-1260a, hsa-miR-1260b, hsa-miR-1261, hsa-miR-1262, hsa-miR-1266-5p, hsa-miR-1268a, hsa-miR-1268b, hsa-miR-127-3p, hsa-miR-1271-3p,
hsa-miR-1271-5p, hsa-miR-1272, hsa-miR-1273h-5p, hsa-miR-1275, hsa-miR-1276, hsa-miR-1277-5p, hsa-miR-1278, hsa-miR-1279, hsa-miR-128-3p, hsa-miR-1281, hsa-miR-1283, hsa-miR-1284, hsa-miR-1285-3p, hsa-miR-1285-5p, hsa-miR-1287-3p, hsa-miR-1288-5p, hsa-miR-129-2-3p, hsa-miR-129-5p, hsa-miR-1291, hsa-miR-1292-3p, hsa-miR-1293, hsa-miR-1294, hsa-miR-1295b-5p, hsa-miR-1296-3p, hsa-miR-1296-5p,
hsa-miR-1297, hsa-miR-1299, hsa-miR-1301-3p, hsa-miR-1301-5p, hsa-miR-1302, hsa-miR-1303, hsa-miR-1304-3p, hsa-miR-1304-5p, hsa-miR-1305, hsa-miR-1306-5p, hsa-miR-1307-3p, hsa-miR-130a-3p, hsa-miR-130a-5p, hsa-miR-130b-3p, hsa-miR-130b-5p, hsa-miR-132-3p, hsa-miR-1321, hsa-miR-1322, hsa-miR-1323, hsa-miR-1324, hsa-miR-133a-3p, hsa-miR-133a-5p, hsa-miR-133b, hsa-miR-134-5p, hsa-miR-1343-3p,
hsa-miR-1343-5p, hsa-miR-135a-5p, hsa-miR-135b-5p, hsa-miR-136-5p, hsa-miR-137-3p, hsa-miR-138-2-3p, hsa-miR-138-5p, hsa-miR-139-5p, hsa-miR-140-3p, hsa-miR-140-5p, hsa-miR-141-3p, hsa-miR-141-5p, hsa-miR-142-3p, hsa-miR-142-5p, hsa-miR-143-3p, hsa-miR-143-5p, hsa-miR-144-3p, hsa-miR-145-3p, hsa-miR-145-5p, hsa-miR-1468-3p, hsa-miR-146a-3p, hsa-miR-146a-5p, hsa-miR-146b-5p, hsa-miR-1470, hsa-miR-147a,
hsa-miR-148a-3p, hsa-miR-148a-5p, hsa-miR-148b-3p, hsa-miR-148b-5p, hsa-miR-149-3p, hsa-miR-149-5p, hsa-miR-150-3p, hsa-miR-150-5p, hsa-miR-151a-5p, hsa-miR-151b, hsa-miR-152-3p, hsa-miR-152-5p, hsa-miR-153-3p, hsa-miR-153-5p, hsa-miR-1537-5p, hsa-miR-154-3p, hsa-miR-155-3p, hsa-miR-155-5p, hsa-miR-15a-3p, hsa-miR-15a-5p, hsa-miR-15b-3p, hsa-miR-15b-5p, hsa-miR-16-1-3p, hsa-miR-16-2-3p, hsa-miR-16-5p,
hsa-miR-17-3p, hsa-miR-17-5p, hsa-miR-181a-2-3p, hsa-miR-181a-5p, hsa-miR-181b-2-3p, hsa-miR-181b-3p, hsa-miR-181b-5p, hsa-miR-181c-3p, hsa-miR-181c-5p, hsa-miR-181d-5p, hsa-miR-182-3p, hsa-miR-182-5p, hsa-miR-1827, hsa-miR-183-3p, hsa-miR-183-5p, hsa-miR-184, hsa-miR-185-3p, hsa-miR-185-5p, hsa-miR-186-3p, hsa-miR-186-5p, hsa-miR-187-3p, hsa-miR-187-5p, hsa-miR-188-3p, hsa-miR-188-5p, hsa-miR-18a-3p,
hsa-miR-18a-5p, hsa-miR-18b-3p, hsa-miR-18b-5p, hsa-miR-1908-3p, hsa-miR-1908-5p, hsa-miR-1909-3p, hsa-miR-190a-3p, hsa-miR-190b-5p, hsa-miR-191-5p, hsa-miR-1910-3p, hsa-miR-1910-5p, hsa-miR-1911-5p, hsa-miR-1912-3p, hsa-miR-1913, hsa-miR-1914-3p, hsa-miR-1914-5p, hsa-miR-1915-3p, hsa-miR-1915-5p, hsa-miR-192-3p, hsa-miR-192-5p, hsa-miR-193a-3p, hsa-miR-193a-5p, hsa-miR-193b-3p, hsa-miR-193b-5p, hsa-miR-194-3p,
hsa-miR-194-5p, hsa-miR-195-3p, hsa-miR-195-5p, hsa-miR-196a-3p, hsa-miR-196a-5p, hsa-miR-196b-3p, hsa-miR-196b-5p, hsa-miR-197-3p, hsa-miR-1972, hsa-miR-1976, hsa-miR-198, hsa-miR-199a-3p, hsa-miR-199a-5p, hsa-miR-199b-3p, hsa-miR-199b-5p, hsa-miR-19a-3p, hsa-miR-19a-5p, hsa-miR-19b-1-5p, hsa-miR-19b-2-5p, hsa-miR-19b-3p, hsa-miR-200a-3p, hsa-miR-200b-3p, hsa-miR-200c-3p, hsa-miR-200c-5p, hsa-miR-202-3p,
hsa-miR-202-5p, hsa-miR-203a-3p, hsa-miR-203a-5p, hsa-miR-204-3p, hsa-miR-204-5p, hsa-miR-205-3p, hsa-miR-205-5p, hsa-miR-2052, hsa-miR-2053, hsa-miR-2054, hsa-miR-206, hsa-miR-208a-3p, hsa-miR-208a-5p, hsa-miR-208b-3p, hsa-miR-208b-5p, hsa-miR-20a-3p, hsa-miR-20a-5p, hsa-miR-20b-5p, hsa-miR-21-3p, hsa-miR-21-5p, hsa-miR-210-5p, hsa-miR-211-3p, hsa-miR-211-5p, hsa-miR-2110, hsa-miR-2113,
hsa-miR-2115-3p, hsa-miR-2115-5p, hsa-miR-2116-5p, hsa-miR-2117, hsa-miR-212-3p, hsa-miR-212-5p, hsa-miR-214-3p, hsa-miR-214-5p, hsa-miR-215-3p, hsa-miR-215-5p, hsa-miR-216a-3p, hsa-miR-216a-5p, hsa-miR-216b-3p, hsa-miR-216b-5p, hsa-miR-217-5p, hsa-miR-218-1-3p, hsa-miR-218-2-3p, hsa-miR-218-5p, hsa-miR-219a-1-3p, hsa-miR-219a-2-3p, hsa-miR-219a-5p, hsa-miR-219b-3p, hsa-miR-219b-5p, hsa-miR-22-3p, hsa-miR-221-3p,
hsa-miR-221-5p, hsa-miR-222-3p, hsa-miR-222-5p, hsa-miR-223-3p, hsa-miR-223-5p, hsa-miR-224-3p, hsa-miR-224-5p, hsa-miR-2276-3p, hsa-miR-2276-5p, hsa-miR-2277-3p, hsa-miR-2278, hsa-miR-2355-5p, hsa-miR-2392, hsa-miR-23a-3p, hsa-miR-23b-3p, hsa-miR-23c, hsa-miR-24-2-5p, hsa-miR-24-3p, hsa-miR-2467-3p, hsa-miR-2467-5p, hsa-miR-25-3p, hsa-miR-25-5p, hsa-miR-2681-5p, hsa-miR-2682-3p, hsa-miR-2682-5p,
hsa-miR-26a-1-3p, hsa-miR-26a-2-3p, hsa-miR-26a-5p, hsa-miR-26b-3p, hsa-miR-26b-5p, hsa-miR-27a-3p, hsa-miR-27a-5p, hsa-miR-27b-3p, hsa-miR-27b-5p, hsa-miR-28-3p, hsa-miR-28-5p, hsa-miR-2861, hsa-miR-296-3p, hsa-miR-296-5p, hsa-miR-297, hsa-miR-298, hsa-miR-299-3p, hsa-miR-29a-3p, hsa-miR-29a-5p, hsa-miR-29b-1-5p, hsa-miR-29b-2-5p, hsa-miR-29b-3p, hsa-miR-29c-3p, hsa-miR-300, hsa-miR-301a-3p,
hsa-miR-301b-3p, hsa-miR-302a-3p, hsa-miR-302a-5p, hsa-miR-302b-3p, hsa-miR-302c-3p, hsa-miR-302d-3p, hsa-miR-302e, hsa-miR-302f, hsa-miR-3065-3p, hsa-miR-3074-5p, hsa-miR-30a-3p, hsa-miR-30a-5p, hsa-miR-30b-3p, hsa-miR-30b-5p, hsa-miR-30c-1-3p, hsa-miR-30c-2-3p, hsa-miR-30c-5p, hsa-miR-30d-3p, hsa-miR-30d-5p, hsa-miR-30e-3p, hsa-miR-30e-5p, hsa-miR-31-5p, hsa-miR-3117-3p, hsa-miR-3117-5p, hsa-miR-3119,
hsa-miR-3120-3p, hsa-miR-3120-5p, hsa-miR-3121-3p, hsa-miR-3121-5p, hsa-miR-3122, hsa-miR-3123, hsa-miR-3124-3p, hsa-miR-3125, hsa-miR-3126-3p, hsa-miR-3126-5p, hsa-miR-3127-3p, hsa-miR-3127-5p, hsa-miR-3128, hsa-miR-3129-3p, hsa-miR-3129-5p, hsa-miR-3130-5p, hsa-miR-3133, hsa-miR-3134, hsa-miR-3135a, hsa-miR-3135b, hsa-miR-3138, hsa-miR-3139, hsa-miR-3140-3p, hsa-miR-3142, hsa-miR-3143,
hsa-miR-3144-5p, hsa-miR-3145-5p, hsa-miR-3147, hsa-miR-3148, hsa-miR-3149, hsa-miR-3150a-3p, hsa-miR-3150b-3p, hsa-miR-3152-3p, hsa-miR-3152-5p, hsa-miR-3153, hsa-miR-3154, hsa-miR-3155a, hsa-miR-3155b, hsa-miR-3156-5p, hsa-miR-3157-3p, hsa-miR-3157-5p, hsa-miR-3158-5p, hsa-miR-3159, hsa-miR-3160-3p, hsa-miR-3160-5p, hsa-miR-3161, hsa-miR-3162-3p, hsa-miR-3163, hsa-miR-3164, hsa-miR-3165,
hsa-miR-3166, hsa-miR-3170, hsa-miR-3173-3p, hsa-miR-3174, hsa-miR-3175, hsa-miR-3176, hsa-miR-3177-3p, hsa-miR-3178, hsa-miR-3179, hsa-miR-3180, hsa-miR-3180-3p, hsa-miR-3180-5p, hsa-miR-3183, hsa-miR-3184-5p, hsa-miR-3185, hsa-miR-3186-3p, hsa-miR-3187-5p, hsa-miR-3188, hsa-miR-3189-3p, hsa-miR-3189-5p, hsa-miR-3190-3p, hsa-miR-3190-5p, hsa-miR-3191-3p, hsa-miR-3191-5p, hsa-miR-3192-5p,
hsa-miR-3194-3p, hsa-miR-3195, hsa-miR-3196, hsa-miR-3199, hsa-miR-32-5p, hsa-miR-3200-5p, hsa-miR-3201, hsa-miR-3202, hsa-miR-320a-3p, hsa-miR-320b, hsa-miR-320c, hsa-miR-320d, hsa-miR-320e, hsa-miR-323a-3p, hsa-miR-323a-5p, hsa-miR-323b-3p, hsa-miR-324-3p, hsa-miR-324-5p, hsa-miR-326, hsa-miR-328-3p, hsa-miR-328-5p, hsa-miR-329-3p, hsa-miR-329-5p, hsa-miR-330-3p, hsa-miR-330-5p,
hsa-miR-331-3p, hsa-miR-335-3p, hsa-miR-335-5p, hsa-miR-337-3p, hsa-miR-338-3p, hsa-miR-339-3p, hsa-miR-339-5p, hsa-miR-33a-3p, hsa-miR-33a-5p, hsa-miR-33b-5p, hsa-miR-340-3p, hsa-miR-340-5p, hsa-miR-342-3p, hsa-miR-342-5p, hsa-miR-345-3p, hsa-miR-346, hsa-miR-34a-3p, hsa-miR-34a-5p, hsa-miR-34b-3p, hsa-miR-34b-5p, hsa-miR-34c-3p, hsa-miR-34c-5p, hsa-miR-3529-3p, hsa-miR-3605-5p, hsa-miR-3606-3p,
hsa-miR-3606-5p, hsa-miR-3609, hsa-miR-361-3p, hsa-miR-361-5p, hsa-miR-3612, hsa-miR-3613-3p, hsa-miR-3614-3p, hsa-miR-3614-5p, hsa-miR-3615, hsa-miR-3616-3p, hsa-miR-3616-5p, hsa-miR-3617-5p, hsa-miR-3619-5p, hsa-miR-362-3p, hsa-miR-362-5p, hsa-miR-3622a-3p, hsa-miR-3622b-3p, hsa-miR-3622b-5p, hsa-miR-363-3p, hsa-miR-363-5p, hsa-miR-3646, hsa-miR-3648, hsa-miR-3649, hsa-miR-3650, hsa-miR-3652,
hsa-miR-3658, hsa-miR-365a-3p, hsa-miR-365a-5p, hsa-miR-365b-3p, hsa-miR-365b-5p, hsa-miR-3660, hsa-miR-3662, hsa-miR-3663-5p, hsa-miR-3664-3p, hsa-miR-3664-5p, hsa-miR-3665, hsa-miR-3666, hsa-miR-3667-3p, hsa-miR-3668, hsa-miR-367-3p, hsa-miR-3671, hsa-miR-3672, hsa-miR-3674, hsa-miR-3675-3p, hsa-miR-3675-5p, hsa-miR-3678-3p, hsa-miR-3678-5p, hsa-miR-3679-3p, hsa-miR-3680-3p, hsa-miR-3680-5p,
hsa-miR-3681-3p, hsa-miR-3681-5p, hsa-miR-3682-5p, hsa-miR-3685, hsa-miR-3686, hsa-miR-3688-3p, hsa-miR-3689a-3p, hsa-miR-3689b-3p, hsa-miR-3689c, hsa-miR-3689d, hsa-miR-369-3p, hsa-miR-3690, hsa-miR-3691-3p, hsa-miR-3692-3p, hsa-miR-3692-5p, hsa-miR-370-3p, hsa-miR-370-5p, hsa-miR-3714, hsa-miR-371a-3p, hsa-miR-371a-5p, hsa-miR-371b-3p, hsa-miR-371b-5p, hsa-miR-372-3p, hsa-miR-372-5p, hsa-miR-373-3p,
hsa-miR-373-5p, hsa-miR-374a-3p, hsa-miR-374a-5p, hsa-miR-374b-3p, hsa-miR-374b-5p, hsa-miR-374c-3p, hsa-miR-374c-5p, hsa-miR-375-3p, hsa-miR-376a-2-5p, hsa-miR-376a-3p, hsa-miR-376a-5p, hsa-miR-376b-3p, hsa-miR-376c-3p, hsa-miR-377-3p, hsa-miR-377-5p, hsa-miR-378a-3p, hsa-miR-378a-5p, hsa-miR-378b, hsa-miR-378c, hsa-miR-378d, hsa-miR-378e, hsa-miR-378f, hsa-miR-378g, hsa-miR-378h, hsa-miR-378i,
hsa-miR-380-5p, hsa-miR-381-3p, hsa-miR-382-3p, hsa-miR-383-3p, hsa-miR-383-5p, hsa-miR-384, hsa-miR-3907, hsa-miR-3909, hsa-miR-3910, hsa-miR-3911, hsa-miR-3913-3p, hsa-miR-3913-5p, hsa-miR-3914, hsa-miR-3915, hsa-miR-3916, hsa-miR-3918, hsa-miR-3919, hsa-miR-3921, hsa-miR-3922-3p, hsa-miR-3922-5p, hsa-miR-3924, hsa-miR-3925-3p, hsa-miR-3925-5p, hsa-miR-3926, hsa-miR-3927-3p,
hsa-miR-3927-5p, hsa-miR-3928-3p, hsa-miR-3929, hsa-miR-3934-3p, hsa-miR-3934-5p, hsa-miR-3935, hsa-miR-3936, hsa-miR-3937, hsa-miR-3938, hsa-miR-3940-3p, hsa-miR-3940-5p, hsa-miR-3941, hsa-miR-3942-3p, hsa-miR-3943, hsa-miR-3944-5p, hsa-miR-3945, hsa-miR-3960, hsa-miR-3972, hsa-miR-3973, hsa-miR-3975, hsa-miR-3976, hsa-miR-3977, hsa-miR-3978, hsa-miR-409-3p, hsa-miR-409-5p,
hsa-miR-410-3p, hsa-miR-410-5p, hsa-miR-411-5p, hsa-miR-412-3p, hsa-miR-421, hsa-miR-422a, hsa-miR-423-3p, hsa-miR-423-5p, hsa-miR-424-5p, hsa-miR-425-3p, hsa-miR-425-5p, hsa-miR-4252, hsa-miR-4253, hsa-miR-4254, hsa-miR-4257, hsa-miR-4258, hsa-miR-4260, hsa-miR-4261, hsa-miR-4262, hsa-miR-4263, hsa-miR-4264, hsa-miR-4266, hsa-miR-4270, hsa-miR-4271, hsa-miR-4272,
hsa-miR-4273, hsa-miR-4274, hsa-miR-4275, hsa-miR-4276, hsa-miR-4277, hsa-miR-4278, hsa-miR-4279, hsa-miR-4280, hsa-miR-4281, hsa-miR-4282, hsa-miR-4283, hsa-miR-4284, hsa-miR-4286, hsa-miR-4287, hsa-miR-4288, hsa-miR-4289, hsa-miR-429, hsa-miR-4290, hsa-miR-4291, hsa-miR-4292, hsa-miR-4293, hsa-miR-4294, hsa-miR-4295, hsa-miR-4297, hsa-miR-4298,
hsa-miR-4300, hsa-miR-4301, hsa-miR-4302, hsa-miR-4303, hsa-miR-4306, hsa-miR-4307, hsa-miR-431-5p, hsa-miR-4310, hsa-miR-4311, hsa-miR-4312, hsa-miR-4313, hsa-miR-4314, hsa-miR-4316, hsa-miR-4317, hsa-miR-4318, hsa-miR-432-3p, hsa-miR-432-5p, hsa-miR-4323, hsa-miR-4324, hsa-miR-4325, hsa-miR-4328, hsa-miR-433-3p, hsa-miR-433-5p, hsa-miR-4330, hsa-miR-4418,
hsa-miR-4420, hsa-miR-4421, hsa-miR-4422, hsa-miR-4423-3p, hsa-miR-4423-5p, hsa-miR-4424, hsa-miR-4425, hsa-miR-4426, hsa-miR-4428, hsa-miR-4429, hsa-miR-4430, hsa-miR-4432, hsa-miR-4433a-3p, hsa-miR-4433a-5p, hsa-miR-4433b-5p, hsa-miR-4434, hsa-miR-4435, hsa-miR-4436a, hsa-miR-4436b-5p, hsa-miR-4437, hsa-miR-4438, hsa-miR-4441, hsa-miR-4443, hsa-miR-4446-3p, hsa-miR-4446-5p,
hsa-miR-4447, hsa-miR-4448, hsa-miR-4450, hsa-miR-4451, hsa-miR-4452, hsa-miR-4455, hsa-miR-4457, hsa-miR-4458, hsa-miR-4464, hsa-miR-4465, hsa-miR-4467, hsa-miR-4468, hsa-miR-4469, hsa-miR-4472, hsa-miR-4477a, hsa-miR-4477b, hsa-miR-4478, hsa-miR-448, hsa-miR-4480, hsa-miR-4482-5p, hsa-miR-4483, hsa-miR-4484, hsa-miR-4485-5p, hsa-miR-4486, hsa-miR-4487,
hsa-miR-4488, hsa-miR-4489, hsa-miR-4490, hsa-miR-4492, hsa-miR-4496, hsa-miR-4497, hsa-miR-4498, hsa-miR-449a, hsa-miR-449b-3p, hsa-miR-449b-5p, hsa-miR-449c-5p, hsa-miR-4500, hsa-miR-4502, hsa-miR-4504, hsa-miR-4505, hsa-miR-4508, hsa-miR-4509, hsa-miR-450a-1-3p, hsa-miR-450a-2-3p, hsa-miR-450b-3p, hsa-miR-450b-5p, hsa-miR-4510, hsa-miR-4511, hsa-miR-4512, hsa-miR-4514,
hsa-miR-4516, hsa-miR-4517, hsa-miR-4518, hsa-miR-4519, hsa-miR-451a, hsa-miR-451b, hsa-miR-452-5p, hsa-miR-4524a-3p, hsa-miR-4524a-5p, hsa-miR-4524b-3p, hsa-miR-4524b-5p, hsa-miR-4525, hsa-miR-4526, hsa-miR-4527, hsa-miR-4530, hsa-miR-4531, hsa-miR-4533, hsa-miR-4534, hsa-miR-4537, hsa-miR-4539, hsa-miR-454-3p, hsa-miR-454-5p, hsa-miR-4540, hsa-miR-455-3p, hsa-miR-455-5p,
hsa-miR-4632-3p, hsa-miR-4633-3p, hsa-miR-4638-3p, hsa-miR-4638-5p, hsa-miR-4639-3p, hsa-miR-4640-3p, hsa-miR-4640-5p, hsa-miR-4641, hsa-miR-4642, hsa-miR-4643, hsa-miR-4644, hsa-miR-4645-3p, hsa-miR-4646-3p, hsa-miR-4646-5p, hsa-miR-4647, hsa-miR-4648, hsa-miR-4649-3p, hsa-miR-4651, hsa-miR-4652-3p, hsa-miR-4652-5p, hsa-miR-4653-5p, hsa-miR-4654, hsa-miR-4656, hsa-miR-4659a-3p, hsa-miR-4659a-5p,
hsa-miR-4659b-3p, hsa-miR-4659b-5p, hsa-miR-466, hsa-miR-4660, hsa-miR-4662a-3p, hsa-miR-4662a-5p, hsa-miR-4662b, hsa-miR-4664-5p, hsa-miR-4665-5p, hsa-miR-4666a-3p, hsa-miR-4666a-5p, hsa-miR-4666b, hsa-miR-4667-3p, hsa-miR-4667-5p, hsa-miR-4668-3p, hsa-miR-4668-5p, hsa-miR-4670-3p, hsa-miR-4671-3p, hsa-miR-4672, hsa-miR-4674, hsa-miR-4675, hsa-miR-4676-3p, hsa-miR-4676-5p, hsa-miR-4677-3p, hsa-miR-4677-5p,
hsa-miR-4679, hsa-miR-4680-5p, hsa-miR-4682, hsa-miR-4684-5p, hsa-miR-4685-3p, hsa-miR-4685-5p, hsa-miR-4686, hsa-miR-4687-3p, hsa-miR-4688, hsa-miR-4689, hsa-miR-4690-3p, hsa-miR-4691-3p, hsa-miR-4691-5p, hsa-miR-4692, hsa-miR-4693-3p, hsa-miR-4693-5p, hsa-miR-4694-3p, hsa-miR-4695-3p, hsa-miR-4695-5p, hsa-miR-4696, hsa-miR-4697-5p, hsa-miR-4698, hsa-miR-4699-3p, hsa-miR-4699-5p, hsa-miR-4700-3p,
hsa-miR-4700-5p, hsa-miR-4701-3p, hsa-miR-4703-3p, hsa-miR-4704-5p, hsa-miR-4705, hsa-miR-4706, hsa-miR-4707-5p, hsa-miR-4708-5p, hsa-miR-4709-3p, hsa-miR-4709-5p, hsa-miR-4710, hsa-miR-4711-5p, hsa-miR-4712-3p, hsa-miR-4712-5p, hsa-miR-4713-3p, hsa-miR-4714-5p, hsa-miR-4715-5p, hsa-miR-4716-3p, hsa-miR-4716-5p, hsa-miR-4717-3p, hsa-miR-4717-5p, hsa-miR-4718, hsa-miR-4719, hsa-miR-4720-3p, hsa-miR-4722-3p
